Relations of Homo sapiens GBA3 in curated interaction databases, through Pathway Commons

GBA3 interacts with BIRC3 (BioGRID) [PMID 30948266]; CCT2 (BioGRID) [PMID 33961781]; CCT4 (BioGRID) [PMID 33961781]; DIRAS1 (BioGRID) [PMID 33961781]; KIF14 (BioGRID) [PMID 31586073]; KIF20A (BioGRID) [PMID 31586073]; PDCL (BioGRID) [PMID 33961781]; PRKCSH (IntAct/BioGRID) [PMID 21988832]; RAP1GDS1 (BioGRID) [PMID 33961781]; TNS2 (IntAct/BioGRID) [PMID 25814554].